sinusitis
Xenopus tropicalis, Alliance of Genome Resources disease annotations

A paranasal sinus disease involving inflammation of the paranasal sinuses resulting from bacterial, fungal, viral infection, allergic or autoimmune issues. Symptoms can include fever, weakness, fatigue, cough and congestion. There may also be mucus drainage in the back of the throat, called postnasal drip.

Identifier: DOID:0050127
Synonyms: Sinusitides
Parent terms: is a paranasal sinus disease; is a Inflammation; is a Respiratory Tract Infections
Child terms with annotated genes: maxillary sinusitis (1)
Evidence codes: IEA electronic annotation

Associated genes (23):
- LOC100495470 (mucin-5AC): marker via orthology, IEA based on MUC5B (Hsa)
- nr3c1 (nuclear receptor subfamily 3 group C member 1): marker via orthology, IEA based on NR3C1 (Hsa)
- ltc4s (leukotriene C4 synthase, gene 1): implicated via orthology, IEA based on LTC4S (Hsa)
- lta (lymphotoxin alpha): implicated via orthology, IEA based on LTA (Hsa)
- tlr2 (toll like receptor 2): marker via orthology, IEA based on TLR2 (Hsa)
- LOC116412419 (uncharacterized transmembrane protein DDB_G0289901-like): marker via orthology, IEA based on PLAUR (Hsa)
- LOC105946938 (interleukin-1 beta-like): marker via orthology, IEA based on IL1B (Hsa)
- LOC100485927 (toll-like receptor 2 type-2): marker via orthology, IEA based on TLR2 (Hsa)
- mmp9.2 (matrix metallopeptidase 9 gene 2): marker via orthology, IEA based on MMP9 (Hsa)
- ltc4s.2 (leukotriene C4 synthase, gene 2): implicated via orthology, IEA based on LTC4S (Hsa)
- LOC101731406 (urokinase plasminogen activator surface receptor-like): marker via orthology, IEA based on PLAUR (Hsa)
- LOC105946710 (C-C motif chemokine 4 homolog): marker via orthology, IEA based on CCL4 (Hsa)
- ccl4 (C-C motif chemokine ligand 4): marker via orthology, IEA based on CCL4 (Hsa)
- LOC100496055 (pulmonary surfactant-associated protein D): marker via orthology, IEA based on SFTPD (Hsa)
- pdgfb (platelet derived growth factor subunit B): marker via orthology, IEA based on PDGFB (Hsa)
- XB5952892 (uncharacterized XB5952892): marker via orthology, IEA based on SFTPD (Hsa)
- il1b (interleukin 1 beta): marker via orthology, IEA based on IL1B (Hsa)
- cftr (cystic fibrosis transmembrane conductance regulator): implicated via orthology, IEA based on CFTR (Hsa)
- cfb (complement factor B): marker via orthology, IEA based on CFB (Hsa)
- sftpa (surfactant, pulmonary-associated protein A): marker via orthology, IEA based on SFTPA1 (Hsa)
- tlr9 (toll like receptor 9): marker via orthology, IEA based on TLR9 (Hsa)
- LOC101731336 (urokinase plasminogen activator surface receptor-like): marker via orthology, IEA based on PLAUR (Hsa)
- XB5763442 (provisional ortholog of chitinase acidic): marker via orthology, IEA based on CHIA (Hsa)

Further genes annotated to more specific terms (1):
irak4
